# Mrtfa (myocardin related transcription factor A)

Organism: Mus musculus
Source: TFLink, small- and large-scale evidence

Targets (4):
Edn1, Id3, Srf, Tagln
